ALG9 (Homo sapiens): relations recorded in curated interaction databases

ALG9 interacts with ADGRG5 (IntAct/BioGRID) [PMID 28514442, 33961781]; APOC3 (BioGRID) [PMID 33961781]; ASIC4 (IntAct/BioGRID) [PMID 28514442, 33961781]; ATP1B3 (IntAct/BioGRID) [PMID 26186194, 28514442, 33961781]; ATP2A1 (BioGRID) [PMID 34079125]; BHMT (IntAct/BioGRID) [PMID 21988832]; C15orf32 (BioGRID) [PMID 33961781]; CA9 (BioGRID) [PMID 28692057]; CANX (BioGRID) [PMID 35271311]; CCDC47 (BioGRID) [PMID 35271311]; CHPT1 (BioGRID) [PMID 35271311]; CHRNA4 (BioGRID) [PMID 33961781]; CHRNB2 (BioGRID) [PMID 33961781]; CHRNB4 (BioGRID) [PMID 33961781]; CHRND (IntAct/BioGRID) [PMID 28514442, 33961781]; CHST5 (BioGRID) [PMID 33961781]; CHST6 (IntAct/BioGRID) [PMID 28514442, 33961781]; CLGN (BioGRID) [PMID 33961781]; CORO1C (BioGRID) [PMID 26344197]; DDX39A (BioGRID) [PMID 32393512]; DPM2 (BioGRID) [PMID 33961781]; ENPP6 (IntAct/BioGRID) [PMID 26186194, 28514442, 33961781]; GABRA3 (IntAct/BioGRID) [PMID 28514442, 33961781]; GABRE (IntAct/BioGRID) [PMID 26186194, 28514442, 33961781]; GGT7 (IntAct/BioGRID) [PMID 28514442, 33961781].
ALG9 interacts with GLT6D1 (BioGRID) [PMID 33961781]; GRIA3 (IntAct/BioGRID) [PMID 28514442, 33961781]; H2AX (HPRD) [PMID 14519663]; HNRNPF (BioGRID) [PMID 26344197]; HPN (BioGRID) [PMID 33961781]; HSPB1 (BioGRID) [PMID 35271311]; HTR3A (IntAct/BioGRID) [PMID 28514442, 33961781]; HTR3C (IntAct/BioGRID) [PMID 26186194, 28514442, 33961781]; IL17RC (IntAct/BioGRID) [PMID 28514442, 33961781]; KCNK16 (IntAct/BioGRID) [PMID 26186194, 28514442, 33961781]; KIR2DS3 (BioGRID) [PMID 33961781]; KIR2DS5 (BioGRID) [PMID 33961781]; KLRC1 (BioGRID) [PMID 33961781]; KLRC2 (BioGRID) [PMID 33961781]; KLRC4 (BioGRID) [PMID 33961781]; LDLRAD1 (BioGRID) [PMID 33961781]; MPPE1 (IntAct/BioGRID) [PMID 28514442, 33961781]; NCEH1 (IntAct/BioGRID) [PMID 28514442, 33961781]; NRROS (IntAct/BioGRID) [PMID 28514442, 33961781]; OTULINL (BioGRID) [PMID 31056421]; PNLDC1 (IntAct/BioGRID) [PMID 28514442, 33961781]; PRSS21 (BioGRID) [PMID 33961781]; RNF4 (BioGRID) [PMID 29180619]; RPN1 (BioGRID) [PMID 34079125]; SCNN1D (IntAct/BioGRID) [PMID 28514442, 33961781].
ALG9 interacts with SIDT2 (BioGRID) [PMID 33961781]; SLC17A2 (IntAct/BioGRID) [PMID 28514442, 33961781]; SLC22A4 (BioGRID) [PMID 33961781]; ST14 (BioGRID) [PMID 33961781]; ST7 (BioGRID) [PMID 29395067]; STS (IntAct/BioGRID) [PMID 28514442, 33961781]; TCTN2 (IntAct/BioGRID) [PMID 26638075, 28514442, 33961781]; TCTN3 (IntAct/BioGRID) [PMID 26638075]; TGOLN2 (BioGRID) [PMID 35696571]; TMED6 (IntAct/BioGRID) [PMID 28514442, 33961781]; TMEM17 (IntAct/BioGRID) [PMID 26638075]; TMEM216 (IntAct/BioGRID) [PMID 26638075]; TMPRSS12 (IntAct/BioGRID) [PMID 28514442, 33961781]; TMPRSS13 (BioGRID) [PMID 33961781]; TMPRSS3 (IntAct/BioGRID) [PMID 28514442, 33961781]; TRIM25 (BioGRID) [PMID 29117863]; TRIM67 (BioGRID) [PMID 36215168]; TTYH1 (BioGRID) [PMID 33961781]; UPK1A (IntAct/BioGRID) [PMID 28514442, 33961781]; WNT3 (BioGRID) [PMID 33961781]; ZACN (IntAct/BioGRID) [PMID 26186194, 28514442, 33961781].